TE11
Homo sapiens, Harmonizome dataset CCLE Cell Line Gene CNV Profiles

A immortal human esophagus-derived cell line cell that has the characteristics: Human cell line derived from esophageal cancer. Moderately differentiated squamous cell carcinoma. TKG0262(Deposited from Tohoku Univ.). (Cell Line Ontology, CLO_0051373)

Set type: cell line
Association: gene-cell line associations by copy number variation of gene across cell lines
Measurement: copy number variation by microarray

High copy number (372):
GBP4, LOC339862, MIR3714, PLCL2, RBM11, DAZL, TBC1D5, MIR548F3, OXNAD1, DPH3, COLQ, MIR4270, METTL6, MIR563, SH3BP5-AS1, HACL1, EAF1, CAPN7, NR2C2, COL6A4P1, RBSN, FGD5-AS1, MRPS25, SH3BP5, ANKRD28,
BTD, CCDC174, CPT1A, MRPL21, UMODL1, RFTN1, FGD5, SLC6A6, XPC, TMEM43, CHCHD4, LSM3, GRIP2, LINC00606, SLC6A11, SLC6A1-AS1, HRH1, FAM194C, IGHMBP2, TJP2, CTTN, PPFIA1, FGD5P1, TPRXL, SLC6A1,
DHCR7, VGLL4, TAMM41, MRGPRD, FLJ42102, ATG7, MIR31HG, WNT7A, HDAC11, NUP210, FBLN2, MRGPRF, CBLIF, OR4D11, OR4D9, OR4D10, DEFB109A, OR5AN1, OR5A2, OR5A1, OR4D6, GNG10, DNAJC25-GNG10, DNAJC25, SHOC1,
TIMP4, MKRN2OS, RPL32, SYN2, SNORA7A, CAND2, TSEN2, TMEM40, MKRN2, PPARG, IQSEC1, MPEG1, DTX4, FAM111B, FAM111A, MS4A2, MS4A3, OOSP2, TCN1, MS4A8, MRPL16, OR10V2P, MS4A10, MS4A15, STX3,
OR10V1, FADD, LRRC37A5P, MIR3162, LOC649352, LINC00620, TMEM138, CYB561A3, TKFC, DDB1, TMEM216, CPSF7, MS4A7, MS4A14, MS4A6A, MS4A5, LINC00301, MS4A12, GLYATL1, MS4A13, MS4A1, MS4A6E, ANO1, OR6Q1, SLC15A3,
CD5, CD6, VPS37C, TMEM109, PRPF19, TMEM132A, ZP1, PTGDR2, CCDC86, TPCN2, OSBP, PATL1, OR5M10, ZNF483, OR9Q2, MMP11, SMARCB1, MS4A4A, OR10W1, OR1S1, OR1S2, OR10Q1, OR5B17, ECPAS, GLYATL2,
FGF4, GLYAT, CNTF, FGF3, PGA3, ZFP91-CNTF, ZFP91, OR9I1, BTBD18, SELENOH, OR9Q1, OR5M11, MIR548K, PRG2, P2RX3, SLC43A1, RTN4RL2, APLNR, TIMM10, PTGR1, UBE2L6, SMTNL1, OR5B12, OR5B2, OR5B3,
OR5B21, GALNT15, SYT7, MIR4488, LRRC10B, SDHAF2, SAXO4, LPXN, RPLP0P2, CNOT12, SSRP1, PGA4, VWCE, MYEOV, MIR3664, OR5M1, MED19, OR5M8, TMX2, ZDHHC5, PRG3, SLC43A3, LRRC55, SERPING1, CLP1,
MIR130A, YPEL4, PGA5, LTO1, FGF19, CCND1, CTNND1, OR5AP2, OR5AR1, OR9G1, OR9G9, OR9G4, OR5M3, OR5M9, RAB3IL1, OR4C11, BEST1, FTH1, OR8J1, OR8K1, DAGLA, MYRF-AS1, MYRF, OR5AK2, OR8U3,
TMX2-CTNND1, FADS3, OR8U1, OR8K3, OR8H1, OR5T1, MIR1908, FADS2, FEN1, MIR611, TMEM258, FADS1, SHANK2-AS1, OR5AK4P, OR5T3, LINC01168, MGC72080, OR4C15, ASNS, BHLHA15, LMTK2, OR4C16, OR4C6, OR4A15, RHD,
MIR4522, WSB1, BRI3, TECPR1, TRIM51HP, TRIM48, OR4A16, OR8U8, TBC1D3P5, OR4S2, SEC13, MIR885, LINC00852, GHRL, GHRLOS, TAC1, BAIAP2L1, OR5L2, OR5D13, OR5T2, LINC00312, BRK1, OR5D18, OR5L1, OR5D14,
SHANK2, FAM66A, OR4P4, RAD18, SSUH2, CAV3, OXTR, LHFPL4, CDC14C, TATDN2, OR5J2, FANCD2OS, LOC401052, CIDECP1, FANCD2, OR5D16, VWC2, EMC3, MIR4733, RNF135, RAF1, OR5AS1, TRIM51, ATP2B2, OR8H3,
SRGAP3, IRAK2, VHL, PRRT3, PRRT3-AS1, CRELD1, DIAPH2, THUMPD3-AS1, THUMPD3, SETD5, BRPF1, OGG1, TADA3, CAMK1, ARPC4, OR8H2, OR8I2, ZPBP, SPMIP7, OR8K5, OR8J3, COX6C, CTHRC1, RGS22, FZD6,
MTMR14, SLC25A32, CIDEC, JAGN1, IL17RE, IL17RC, CPNE9, TTLL3, RPUSD3, ARPC4-TTLL3, HPVC1, BAALC-AS1, MIR3151, BAALC-AS2, OR5I1, FIGNL1, IKZF1, OR10AG1, DCAF13, ATP6V1C1, LMCD1-AS1, RNF19A, SLEAR, POLR2K, FBXO43,
BAALC, OR5F1, PABPC1, DDC-AS1, DDC, OR7E5P, LMCD1, ANKRD46, YWHAZ, OR5W2, SPAG1, OR4C46, KLF10, MIR5680, RRM2B, AZIN1, MIR548A3, MIR4471, POM121L12, ZNF706, NACA4P, SNX31

Low copy number (364):
CHRM2, NOS3, GKAP1, SAMD12, KIF5B, CTSC, LOC349160, DIPK2B, SLC10A7, SLC35D3, IL22RA2, OLIG3, LOC100130476, PBOV1, NHEG1, CEP170P1, SNHG8, SNORA24, NDST3, METTL14, TRAM1L1, PACRG, KIAA0319L, GLRB, PLXNA4,
LINC01621, LINC02911, OGFOD3, CHCHD3, MIR3145, HEBP2, PERP, TNFAIP3, PTGFR, PEX7, WDR45B, FN3KRP, FN3K, FOXK2, CDS2, IL20RA, ARFGEF3, RIMKLB, PRSS12, ZNF883, AGTPBP1, RAB40B, ZNF750, NARF, DUSP21,
FUT2BP, NHSL1, TBCD, SIGLEC14, CYBC1, HEXD, LRRN1, LOC100289650, TRNT1, CNTN4-AS2, NPRL3, BHLHE40, EGOT, MIR4790, TMEM178B, FUT2, IFNGR1, MAP3K5, EDEM1, ADISSP, CRBN, ATP8A2, BHLHE40-AS1, GOLGA8B, QTGAL,
HSPA12B, GXYLT2, ARL8B, PLPPR1, IL5RA, DOCK4, TRIM44, MAP7, SYT1, SETMAR, CFAP46, EBLN2, SUMF1, CRIM1, PARD3, PPP4R2, PLPP4, GOLGA8A, LINC00960, FRG2C, MIR1324, OCRL, ACOT11, LDLRAD3, LRP1B,
KDM6A, PDZRN3, CLIC5, GAS7, FRMPD2B, SEC24D, KCNIP3, PROM2, ERBB4, ZNF514, ZNF2, MRPS5, CLEC18B, TRIM43B, TRIM43, FAHD2A, STARD7, TMEM127, SNRNP200, CIAO1, STARD7-AS1, DUSP2, ASTL, ITPRIPL1, ADRA2B,
GPAT2, FAHD2CP, MIR1233-1, MIR1233-2, NEURL3, ARID5A, MBP, BBS9, MIR4273, GRAP, NCAPH, MIR3127, CNNM4, ANKRD23, ANKRD39, CNNM3, LMAN2L, FER1L5, KANSL3, COX5B, PRKN, VWA3B, CNGA3, SEMA4C, FAM178B,
CCND2, LOC1720, FABP1, SMYD1, TXNDC9, LYG1, C2orf15, LIPT1, MIR4780, RAB11FIP5, ACTR3BP2, TMSB10, FAM133DP, CCT4, FAM161A, MIR5192, GRM7, REG1CP, REG3A, TMEM17, SLC14A2, ACTR1B, ZAP70, COA5, UNC50,
MGAT4A, TLX2, LBX2-AS1, PCGF1, LBX2, DQX1, LOXL3, HTRA2, MOGS, DOK1, AUP1, TTC31, WBP1, MRPL53, MTHFD2, CCDC142, INO80B, INO80B-WBP1, EIF5B, REV1, LYG2, ITPR1, MRPL30, MITD1, TSGA10,
WDR43, MYH9, KRCC1, PDCL3, CHST10, SPR, EMX1, SFXN5, CD8A, CCT7, PRADC1, NOTO, SMYD5, BOLA3-DT, MOB1A, DGUOK, TET3, MIR4264, THNSL2, B3GNT2, SNORA70B, AHSA2P, FBXO41, C2orf78, STAMBP,
ACTG2, TPRKB, DUSP11, FOXI3, NAT8B, FUNDC2P2, MIR5000, C2orf92, DCTN1, DCTN1-AS1, RTKN, WDR54, C2orf81, SLC4A5, HK2, SEMA4F, M1AP, TRMT61B, SPDYA, PAIP2B, MPHOSPH10, LONRF2, NMS, CYP26B1, BOLA3,
SNRPG, ZNF638, TRABD2A, ANAPC1P1, LOC90784, SNRNP27, GCFC2, XPO1, NFU1, LOC100133920, EGR4, NAT8, ALMS1, SPMIP9, EIF2AK3, SUCLG1, RPIA, OR7E91P, ANKRD53, VAX2, TEX261, TGFA, OTX1, LOC100132215, CLEC4F,
FIGLA, MIR3682, TMEM131, PCBP1, PCBP1-AS1, LINC01816, C2orf42, RAB1A, CHMP3, SLC1A4, KDM3A, CD207, CFAP36, RPL31, SNORD89, CNOT11, MIR5696, RNF149, TBC1D8, FAM95A, TIMCC, LOC339803, DEMA1, SANBR, PEX13,
LOC100630918, MAT2A, GGCX, MXD1, ASPRV1, NAGK, GKN2, BMP10, MIR3126, GRIP1, PCYOX1, TIA1, PPP1CB, CRACDL, REG1B, LOC100505716, LGALSL, MIR4434, CNTN6, ATP6V1B1, LOC339807, GGT8P, DBIL5P2, GPR75, INPP4A,
MDH1, GMCL1, CLIP4, PCARE, LOC400958, CEP68, EVA1A, PPP4R3B, LRRTM1, PNPT1, RNF103, CD8B, ANKRD20A8P, REL-DT, REL, PAPOLG, PUS10, KCMF1, MIR4779, TGOLN2, LOC284950, POLR1A, CAPG, VAMP8, VAMP5,
SH2D6, RNF181, C2orf68, TMEM150A, ATOH8, GNLY, SFTPB, USP39, MRPL35, ANTXR1, ANKRD36BP2, GFPT1, USP34, FBXO48
